# glycerol metabolic process

Organism: Homo sapiens
Source: Gene Ontology annotations
Aspect: biological process
Evidence codes: IBA biological aspect of ancestor; IDA direct assay; IEA electronic annotation; IGI genetic interaction; IMP mutant phenotype

The chemical reactions and pathways involving glycerol, 1,2,3-propanetriol, a sweet, hygroscopic, viscous liquid, widely distributed in nature as a constituent of many lipids.

Genes annotated directly (8):
- GK3 (glycerol kinase 3): involved in, IBA
- GK (glycerol kinase): involved in, IMP PMID:8499898; IBA
- COQ2 (coenzyme Q2, polyprenyltransferase): involved in, IGI with UniProtKB:P32378 PMID:15153069
- COQ3 (coenzyme Q3, methyltransferase): involved in, IGI with UniProtKB:P27680 PMID:10777520
- ANGPTL3 (angiopoietin like 3): involved in, IDA PMID:12565906
- TKFC (triokinase and FMN cyclase): involved in, IEA
- GK5 (glycerol kinase 5): involved in, IBA
- GK2 (glycerol kinase 2): involved in, IBA

Further genes annotated to more specific terms (5):
- GOT1 (glutamic-oxaloacetic transaminase 1)
- GPD2 (glycerol-3-phosphate dehydrogenase 2)
- LEP (leptin)
- PCK1 (phosphoenolpyruvate carboxykinase 1)
- PGP (phosphoglycolate phosphatase)

Identifier: GO:0006071
Synonyms: glycerol metabolism
Parent terms: is a carbohydrate metabolic process; is a polyol metabolic process
Child terms with annotated genes: glycerol biosynthetic process (4); glycerol catabolic process (6)
